# Fetal Development-L2-Eye-Stromal Cells

Organism: Homo sapiens
Source: Enrichr library Azimuth 2023
Set type: marker genes of a cell type
Resource: https://azimuth.hubmapconsortium.org/

Genes (9):
CRYGC, SFRP2, COL1A2, DCN, CRYAA, MFAP5, KCNB2, COL1A1, CRYBB1
